Organism: Homo sapiens
Source: singleCellBase
Tissue: Fat

Markers, PMID 31100005 (3):
ENG, NT5E, THY1

Cell type: Stem cells, Fat
Subtypes: Mesenchymal stem cells
Papers: Single-Cell Profiles and Clinically Useful Properties of Human Mesenchymal Stem Cells of Adipose and Bone Marrow Origin
